microRNA set: PTPRM
Species: Homo sapiens
Database: miEAA, miRTarBase mature

microRNAs (14):
hsa-miR-1253, hsa-miR-1264, hsa-miR-1279, hsa-miR-130b-5p, hsa-miR-205-5p, hsa-miR-335-5p, hsa-miR-3680-3p, hsa-miR-450b-5p, hsa-miR-452-3p, hsa-miR-4753-3p, hsa-miR-507, hsa-miR-557, hsa-miR-580-3p, hsa-miR-6770-5p
